Signature: StemCell_Sun06_32genes
Species: Homo sapiens
Database: GeneSigDB
Description: Tableÿ1. Human imprinted genes identified by GeneChip *Pattern was shown according to www.geneimprint.com.
Tissue: Stem Cell
Study organism: Human
Platform: affy_U133A
Source paper: PMID 16319131, table11

Genes (24):
IGF2R, IMPACT, SNRPN, HTR2A, UBE3A, SGCE, MEG3, HYMAI, NNAT, GABRB3, XIST, CD81, TSSC4, GRB10, ZNF264, CDKN1C, DIO3, DCN, NDN, MAGEL2, PAWR, ASB4, IGF2, GNAS
